Organism: Homo sapiens
Source: Enrichr library Rummagene signatures
Set type: gene sets mined from supplementary tables of open-access papers
Resource: https://rummagene.com/

Labelled up (96):
- ALYREF (Aly/REF export factor)
- CALD1 (caldesmon 1)
- CAST (calpastatin)
- CBX8 (chromobox 8)
- CCDC124 (coiled-coil domain containing 124)
- CCDC9 (coiled-coil domain containing 9)
- CHMP2A (charged multivesicular body protein 2A)
- CHMP2B (charged multivesicular body protein 2B)
- CHMP3 (charged multivesicular body protein 3)
- CLMN (calmin)
- CWC27 (CWC27 spliceosome associated cyclophilin)
- DEK (DEK proto-oncogene)
- DENR (density regulated re-initiation and release factor)
- DIDO1 (death inducer-obliterator 1)
- DNAJC17 (DnaJ heat shock protein family (Hsp40) member C17)
- DNAJC21 (DnaJ heat shock protein family (Hsp40) member C21)
- DNAJC8 (DnaJ heat shock protein family (Hsp40) member C8)
- DTD1 (D-aminoacyl-tRNA deacylase 1)
- EDF1 (endothelial differentiation related factor 1)
- EIF1AX (eukaryotic translation initiation factor 1A X-linked)
- EIF1AY (eukaryotic translation initiation factor 1A Y-linked)
- EIF5B (eukaryotic translation initiation factor 5B)
- ESF1 (ESF1 nucleolar pre-rRNA processing protein)
- FABP7 (fatty acid binding protein 7)
- FAM50A (family with sequence similarity 50 member A)
- FKBP3 (FKBP prolyl isomerase 3)
- GGH (gamma-glutamyl hydrolase)
- GTF2E2 (general transcription factor IIE subunit 2)
- HDGFL2 (HDGF like 2)
- HMGA1 (high mobility group AT-hook 1)
- HMGA2 (high mobility group AT-hook 2)
- HMGB2 (high mobility group box 2)
- HMGB3 (high mobility group box 3)
- HMGN1 (high mobility group nucleosome binding domain 1)
- HNRNPAB (heterogeneous nuclear ribonucleoprotein A/B)
- HNRNPD (heterogeneous nuclear ribonucleoprotein D)
- HNRNPU (heterogeneous nuclear ribonucleoprotein U)
- INTS12 (integrator complex subunit 12)
- KIN (Kin17 DNA and RNA binding protein)
- LAD1 (ladinin 1)
- LYPLA2 (lysophospholipase 2)
- MAP1B (microtubule associated protein 1B)
- MAP4 (microtubule associated protein 4)
- MAP7D2 (MAP7 domain containing 2)
- MARCKS (myristoylated alanine rich protein kinase C substrate)
- MECP2 (methyl-CpG binding protein 2)
- MESD (mesoderm development LRP chaperone)
- MKI67 (marker of proliferation Ki-67)
- MRPL1 (mitochondrial ribosomal protein L1)
- MRPL40 (mitochondrial ribosomal protein L40)
- MRRF (mitochondrial ribosome recycling factor)
- NDUFS4 (NADH:ubiquinone oxidoreductase subunit S4)
- NELFE (negative elongation factor complex member E)
- NHSL3 (NHS like 3)
- NOLC1 (nucleolar and coiled-body phosphoprotein 1)
- NPM1 (nucleophosmin 1)
- NUCLEOLIN (nucleolin multifunctional protein)
- PDAP1 (PDGFA associated protein 1)
- PIN4 (peptidylprolyl cis/trans isomerase, NIMA-interacting 4)
- POLR1G (RNA polymerase I subunit G)
- PRRC2A (proline rich coiled-coil 2A)
- PSIP1 (PC4 and SRSF1 interacting protein 1)
- PYM1 (PYM1 exon junction complex associated factor)
- RBBP6 (RB binding protein 6, ubiquitin ligase)
- RBM27 (RNA binding motif protein 27)
- RBM33 (RNA binding motif protein 33)
- RNF103-CHMP3 (RNF103-CHMP3 readthrough)
- RPAP3 (RNA polymerase II associated protein 3)
- RPL22 (ribosomal protein L22)
- RPS19 (ribosomal protein S19)
- RRBP1 (ribosome binding protein 1)
- S100A1 (S100 calcium binding protein A1)
- SARNP (SAP domain containing ribonucleoprotein)
- SCAF11 (SR-related CTD associated factor 11)
- SEC61B (SEC61 translocon subunit beta)
- SERBP1 (SERPINE1 mRNA binding protein 1)
- SLC16A3 (solute carrier family 16 member 3)
- SMNDC1 (survival motor neuron domain containing 1)
- SRRM1 (serine and arginine repetitive matrix 1)
- SRRM2 (serine/arginine repetitive matrix 2)
- SSR1 (signal sequence receptor subunit 1)
- STAU1 (staufen double-stranded RNA binding protein 1)
- SUB1 (SUB1 regulator of transcription)
- SUMO3 (small ubiquitin like modifier 3)
- TCERG1 (transcription elongation regulator 1)
- TCOF1 (treacle ribosome biogenesis factor 1)
- TFAM (transcription factor A, mitochondrial)
- TIMM29 (translocase of inner mitochondrial membrane 29)
- TPX2 (TPX2 microtubule nucleation factor)
- UBTF (upstream binding transcription factor)
- UPF3B (UPF3B regulator of nonsense mediated mRNA decay)
- WBP11 (WW domain binding protein 11)
- WDR13 (WD repeat domain 13)
- ZC3H11A (zinc finger CCCH-type containing 11A)
- ZC3H11B (zinc finger CCCH-type containing 11B)
- ZMAT2 (zinc finger matrin-type 2)

Gene list: PMC9151573-18 2022 4345 MOESM2 ESM.xlsx-Cluster Up In SM Down In GM-Gene Names
Study: PMC9151573
